positive regulation of endopeptidase activity
Mus musculus, miEAA, miRPathDB GO Biological process mature

microRNAs (9):
- mmu-miR-568
- mmu-miR-152-3p
- mmu-miR-201-5p
- mmu-miR-125b-2-3p
- mmu-miR-1960
- mmu-miR-148b-3p
- mmu-miR-148a-3p
- mmu-miR-654-5p
- mmu-miR-1948-3p
